TMEM143 (Homo sapiens): relations recorded in curated interaction databases

TMEM143 interacts with ABHD16A (IntAct/BioGRID) [PMID 32296183]; ADCY9 (BioGRID) [PMID 33961781]; AQP6 (IntAct/BioGRID) [PMID 32296183]; ATP2A1 (BioGRID) [PMID 33961781]; ATP2A3 (BioGRID) [PMID 33961781]; CCNF (BioGRID) [PMID 33729478]; CHRNA3 (IntAct/BioGRID) [PMID 28514442, 33961781]; CSGALNACT2 (IntAct/BioGRID) [PMID 32296183]; DGAT2L6 (IntAct/BioGRID) [PMID 32296183]; DHRSX (IntAct/BioGRID) [PMID 32296183]; GLMN (IntAct/BioGRID) [PMID 28514442, 33961781]; H1-5 (IntAct/BioGRID) [PMID 30021884]; HNRNPL (BioGRID) [PMID 28611215]; LIME1 (IntAct/BioGRID) [PMID 32296183]; LMBR1L (BioGRID) [PMID 31073040]; LSMEM2 (IntAct/BioGRID) [PMID 32296183]; MDFI (BioGRID) [PMID 33961781]; NAT8 (IntAct/BioGRID) [PMID 32296183]; NIPAL1 (BioGRID) [PMID 33961781]; ORMDL1 (IntAct/BioGRID) [PMID 32296183]; REEP6 (IntAct/BioGRID) [PMID 32296183]; RIGI (BioGRID) [PMID 32513696]; SAAL1 (BioGRID) [PMID 33961781]; SFT2D2 (IntAct/BioGRID) [PMID 32296183]; SLC10A6 (IntAct/BioGRID) [PMID 32296183].
TMEM143 interacts with SLC39A4 (IntAct/BioGRID) [PMID 26186194, 28514442, 33961781]; TMEM120B (IntAct/BioGRID) [PMID 32296183]; TMEM30B (IntAct/BioGRID) [PMID 28514442, 33961781]; TPRA1 (IntAct/BioGRID) [PMID 28514442, 33961781]; TTYH1 (BioGRID) [PMID 33961781]; YIPF2 (IntAct/BioGRID) [PMID 32296183].